Disease: Bone Neoplasms
Species: Rattus norvegicus
Database: Rat Genome Database disease ontology annotations
Description: Tumors or cancer located in bone tissue or specific BONES.
Identifier: DOID:9004389
Synonyms: bone neoplasm; bone tumour; neoplasm of bone; osseous tumor
Parent terms: is a bone disease; is a Neoplasms by Site
Child terms with annotated genes: metachondromatosis (1); bone cancer (1858); Skull Neoplasms (29); Bone Metastasis (7)
Further genes annotated only to more specific terms: 1868
Evidence codes: ISO sequence orthology

Genes annotated directly (8):
- Plau (plasminogen activator, urokinase): ISO from CTD PMID:16475674
- Bap1 (BRCA1 associated deubiquitinase 1): ISO from CTD PMID:25231345
- Plod2 (procollagen lysine, 2-oxoglutarate 5-dioxygenase 2): ISO from CTD PMID:15865105
- Mmp9 (matrix metallopeptidase 9): ISO from CTD PMID:16475674
- Ptgs2 (prostaglandin-endoperoxide synthase 2): ISO from CTD PMID:16489006
- Mmp2 (matrix metallopeptidase 2): ISO from CTD PMID:16475674
- Ncoa3 (nuclear receptor coactivator 3): ISO from CTD PMID:24134957
- Tgfbr2 (transforming growth factor, beta receptor 2): ISO from CTD PMID:16489006
